# L3MBTL4 (L3MBTL histone methyl-lysine binding protein 4)

Organism: Homo sapiens
Source: ChEA3 tissue library, heart
Content: genes co-expressed with the factor in samples of this tissue

Co-expressed genes (299):
ERBB4, ZNF704, LRRTM3, GPRIN3, RP11-415I12.2, SLC8A1, CRYBG3, DGKH, CORIN, PALM2AKAP2, POPDC1, LRRC53, RP11-10L12.2, QKI, KLF12, RANBP17, PSD3, GAB1, LNX2, NLGN1, DPY19L1P1, BARD1, FPGT-TNNI3K, SYDE2, SLC9C1,
CCDC141, FGF13, CSRNP3, INPP4B, CEP192, RAPGEF2, XPO4, CTNNA3, KCNQ3, IL1RAPL1, MEF2A, GUCY1A2, RP11-108A14.2, FNDC9, PTBP2, STRIP2, MPDZ, GAS2, RP11-93L14.1, BLTP1, SAMTOR, TRMT9B, PPP1R9A, UBR1, LPP,
KLHL13, LPAR3, MATCAP2, COL21A1, PANK3, LECT2, EEIG2, EDDM3CP, SNX13, PTGER3, LNPEP, FEM1B, MYO9A, MLH3, RP4-597J3.1, RPL12P24, SSBP2, ARHGAP5, KIDINS220, RP11-1264N5.1, TOP2B, STOX2, EPPIN, PTAR1, FOLH1,
ZFYVE16, PLCL2, HFM1, SLC27A6, HDAC9, SHOC1, STK33, CLEC2D, ZNF436, SETDB2, RBM24, PPARGC1A, SP4, PDLIM5, PCM1, ARL5B, ATF7IP, ZFX, PPP1R3C, ELF2, AC159540.14, IGSF11, ZBTB10, COL6A6, NRK,
RP11-22B10.3, TUT4, ANK2, LCLAT1, PDSS1P1, SLF1, RP11-849F2.7, ESRRG, SENP7, TBX20, TASOR, DLG2, TNNI3K, WDFY3, PHACTR3, ATAD2B, CENPC, RICTOR, CACNB2, DMD, COL24A1, GPR137C, VPS50, FAM135A, KLHL24,
FANCL, SORBS2, CNTLN, ZNF292, RP11-415D17.1, GTF2F2P1, CDKAL1, KCNA4, ZNF772, FRMD4B, ZNF527, GPSM2, KIAA0825, CDK4P1, TRPM7, LIN7A, ABHD18, PCDH9, CCDC7, JMJD1C, CEP70, POU5F2, ATE1, TMEM106B, VPS8,
AL133244.1, TAS2R30, SUMO4, HIPK3, EDNRA, TRPC6, TAS2R15P, PCDH20, RALGAPA1, ZNF254, AC000367.1, ZKSCAN3, N4BP2, RP11-373N22.4, RLF, ANKRD36, ITSN2, RP11-608O8.2, DZIP3, RPL21P43, STRN, MBOAT1, ZBTB41, TRPM3, LTBP1,
C9orf72, IKZF2, STK3, CYP39A1, BMPR1A, DENND5A, VPS54, CCDC102B, RTTN, SPATA7, NBAS, AC009967.3, PKDREJ, TBL1XR1, SERPINA10, ZNF644, PURB, KLRC1, SV2C, GAS2L3, CNKSR3, BTF3L4P4, HECW2, SPATA6L, ZNF776,
LNPK, PLN, NDUFAF4P4, DNAH11, STAG1, SETX, CNOT11, RP11-749H20.3, DENND1B, PLA2G2D, HECTD2, HSDL1, SLK, DELEC1, SWT1, CCDC122, DZIP1L, RP11-812D23.1, RP11-213G2.3, FBXO15, ZBTB44, EEF1A1P32, ZNF697, EGFEM1P, LDLRAD4,
SAMD13, GPR52, CEP350, FAM111B, ILDR2, KRT8P24, MGAT5, ADGRL3, DLC1, PCDHA4, ARL11, RP11-393I2.2, HACE1, TIGD1, PEG3, CCDC144BP, IQCF3, RNF144A, LIN9, CLDN20, CCDC83, ZDHHC15, RAPGEF6, IFT88, AP000857.2,
BDP1, CEP43, ESYT3, GPR18, ALS2, CASD1, KDM4C, TMC2, CCDC30, TRAPPC3L, EFCAB13, FCRL5, RP11-225N10.3, INTU, CTNNB1, TCEANC2, ZNF367, AGO4, CDK6, CFAP221, PRLR, PBX1, CFAP418, PRND, TAS2R13,
TAS2R19, ZNF90P1, RP11-119H12.4, LCORL, CADPS, ATM, ADAM32, IL17RD, KRABD2, SLC44A5, TDRD3, PLEKHA7, SYCP2, RCSD1, ZNF594, C3orf70, BTBD8, APOBEC4, TMEM170B, RPS6P2, RP11-673D15.9, SNRPGP18, AC024067.1, RP11-1021N1.1
